# GTPase activator activity

Organism: Mus musculus
Source: miEAA, miRPathDB GO Molecular function mature

microRNAs (1):
mmu-miR-710
